GO term: beta-phosphoglucomutase activity
Species: Escherichia coli K-12
Database: Gene Ontology annotations
Description: Catalysis of the reaction: beta-D-glucose 1-phosphate = beta-D-glucose 6-phosphate.
Identifier: GO:0008801
Parent terms: is a intramolecular phosphotransferase activity
Aspect: molecular function
Evidence codes: EXP inferred from experiment; IBA biological aspect of ancestor; IDA direct assay; IEA electronic annotation

Genes annotated directly (2):
- ycjU (beta-phosphoglucomutase): enables, IDA PMID:16990279; EXP PMID:29684280; IEA
- yqaB (fructose-1-phosphate phosphatase YqaB): enables, IDA PMID:16990279; IBA
